Organism: Schizosaccharomyces pombe
Source: PomBase single-locus phenotype annotations

Genes whose perturbation gives this phenotype (1):
- myh1 (DNA adenine glycosylase Myh1): myh1-F444A (amino_acid_mutation, Not assayed or wild type, gel electrophoresis) PMID:11805113

Phenotype: normal oxidized DNA binding
A molecular function phenotype in which occurrence of oxidized DNA binding by a gene product is normal (i.e. indistinguishable from wild type). The relevant gene product may be encoded by the mutated gene, or by a different gene.
Identifier: FYPO:0005298
Parent terms: is a normal DNA binding
